KHDRBS1 (KH RNA binding domain containing, signal transduction associated 1)
Homo sapiens, TFLink, small-scale evidence

Targets (3):
- LEP (leptin): inferred by curator [TRRUST]; PMID 29087512, 21672929
- IGF2 (insulin like growth factor 2): inferred by curator [TRRUST]; PMID 29087512, 12849008
- AR (androgen receptor): inferred by curator [TRRUST]; PMID 18273831, 29087512
